# Osteitis

Organism: Homo sapiens
Source: DisGeNET, all sources
Class: Disease or Syndrome

Score below 0.1, mostly text-mined (47):
IL1B, IL1A, IL17A, TNF, TNFSF11, ESR1, IL6, TNFRSF11B, ABCB1, NLRP3, CALR, CRP, CSE1L, CSF2, CTNND1, DMP1, GLI3, IL10, IL11, MBL2, MMP9, MMP14, NOS1, NOS2, NOS3,
PAPPA, PIP, PRTN3, SPP1, TLR1, TLR2, TLR4, TWIST1, TNFRSF11A, BCAR1, TLR6, POSTN, GREM1, ACAD8, IL17D, FBLIM1, CDKAL1, MYDGF, AZIN2, IL27, GADL1, TMX2-CTNND1

UMLS: C0029400
